Relations of Homo sapiens ADRB3 in curated interaction databases, through Pathway Commons

ADRB3 interacts with ADRB2 (HPRD) [PMID 15123695]; ARRDC3 (BioGRID) [PMID 21982743]; CFTR (IntAct) [PMID 35156780]; GNAS (HPRD) [PMID 8011597]; SH3GL1 (IntAct/DIP) [PMID 25517094]; SH3GL2 (IntAct/DIP) [PMID 25517094]; SH3GL3 (IntAct/DIP) [PMID 25517094]; SRC (BioGRID/HPRD) [PMID 11013230].